HPO Gene-Disease Associations
Organism: Homo sapiens
Source: Harmonizome
Phenotype-causing gene mutations of human phenotypes from disease knowledgebases

hypoplasia of the bladder: MKS1
  Underdevelopment of the urinary bladder. (Human Phenotype Ontology, HP_0005343)
distal sensory impairment of all modalities: CCT5, MFN2, NAGA, RNF170, SPTLC1
ectopic thyroid: NKX2-5, PAX8
  Mislocalised thyroid gland. (Human Phenotype Ontology, HP_0100028)
multiple suture craniosynostosis: ERF
  Craniosynostosis involving at least 2 cranial sutures, where the exact pattern of sutures fused has not been precisely specified. (Human Phenotype Ontology, HP_0011324)
neoplasm of the inner ear: HRAS, KARS1, NF2
  A tumor (abnormal growth of tissue) of the inner ear. (Human Phenotype Ontology, HP_0040096)
auditory hallucinations: CACNA1A, CLN6, DNAJC5
anterior pituitary agenesis: GLI2, SIX3
  Absence of the pituitary gland resulting from a developmental defect. (Human Phenotype Ontology, HP_0010626)
impaired left ventricular function: FKRP
increased adipose tissue around the neck: LMNA
  An increased amount of subcutaneous fat tissue around the neck. (Human Phenotype Ontology, HP_0000468)
radial deviation of the hand: EIF4A3, FGF10, FGFR2, FGFR3, PITX1, SALL4
  An abnormal position of the hand in which the wrist is bent toward the radius (i.e., toward the thumb). (Human Phenotype Ontology, HP_0009486)
deviation of the 3rd finger: FGF10, FGFR2, FGFR3, GDF5, IHH
  Displacement of the 3rd finger from its normal position. (Human Phenotype Ontology, HP_0009317)
increased serum bile acid concentration: ABCB4, ATP8B1, BAAT, EPHX1, TJP2
  An increase in the concentration of bile acid in the blood. (Human Phenotype Ontology, HP_0012202)
recurrent subcortical infarcts: NOTCH3
aplasia of the middle phalanx of the hand: FGF10, FGFR2, FGFR3, GJA1, LMNA, MEGF8
  Absence of one or more middle phalanx of a finger. (Human Phenotype Ontology, HP_0010239)
distal tapering femur: FLNB
hyperplasia of the femoral trochanters: TRPV4
non-acidotic proximal tubulopathy: LRP2
  A type of proximal renal tubulopathy characterized by resorption defects leading to glycosuria, aminoaciduria, tubular proteinuria, renal hypophosphatemia, and urate tubular hyporeabsorption without bicarbonate loss. (Human Phenotype Ontology, HP_0005574)
central adrenal insufficiency: AAAS, NFKB2, RBM28
  A form of adrenal insufficiency related to a lack of ACTH, which leads to a decrease in the production of cortisol by the adrenal glands. Aldosterone production is not usually affected. (Human Phenotype Ontology, HP_0011734)
irregular capital femoral epiphysis: ADAMTSL2
  Irregular surface of the normally relatively smooth capital femoral epiphysis. (Human Phenotype Ontology, HP_0005041)
testicular seminoma: H19
  The presence of a seminoma, an undifferentiated germ cell tumor of the testis. (Human Phenotype Ontology, HP_0100617)
bilateral basal ganglia lesions: MT-ND6
bilateral conductive hearing impairment: EDN1, SQSTM1, TNFRSF11A
  A bilateral type of conductive hearing impairment. (Human Phenotype Ontology, HP_0008513)
impaired pursuit initiation and maintenance: TBP
vaginal neoplasm: BUB1, BUB1B, BUB3, CEP57, FH
  A tumor (abnormal growth of tissue) of the vagina. (Human Phenotype Ontology, HP_0100650)
aplasia/hypoplasia involving the musculature of the upper arm: LMX1B
  Absence or underdevelopment of the muscles of the upper arm. (Human Phenotype Ontology, HP_0001468)
bilateral radial aplasia: RBM8A
  Missing radius bone on both sides associated with congenital failure of development. (Human Phenotype Ontology, HP_0004977)
focal retinal infarction: ACTA2
failure to thrive secondary to recurrent infections: IL7R, PTPRC, RAG1, RAG2
aplasia/hypoplasia of the 1st metatarsal: FGFR2, HOXA13, TWIST1
  Absence or underdevelopment of the first metatarsal bone. (Human Phenotype Ontology, HP_0010067)
small placenta: DOK7, PHGDH, RAPSN
  Reduced size of the placenta. (Human Phenotype Ontology, HP_0006266)
